# Capap

Organism: Caenorhabditis elegans
Source: WormBase anatomy annotations

embryonic cell

Genes expressed here (3):
- pal-1 (Homeobox protein pal-1): WBPaper00004499
- hlh-2 (Helix-loop-helix protein hlh-2): WBPaper00002826
- hcp-3 (Histone H3-like centromeric protein hcp-3): uncertain, WBPaper00005281

Genes expressed here: WBPaper00040986 (21):
- C25D7.10 (TPT domain-containing protein)
- C50F7.5 (Basic proline-rich protein)
- cdc-5L (Cell division cycle 5-like protein)
- ceh-21 (Homeobox protein ceh-21)
- ceh-41 (Homeobox domain-containing protein)
- ceh-43 (Homeobox domain-containing protein;Homeobox protein ceh-43)
- dhhc-10 (Palmitoyltransferase)
- egl-5 (Homeobox protein egl-5)
- elt-6 (Transcription factor elt-6)
- eor-1 (C2H2-type domain-containing protein;Zinc finger protein)
- hnd-1 (Hand transcription factor 1)
- isw-1 (Chromatin-remodeling complex ATPase chain isw-1)
- lin-26 (Transcription factor lin-26)
- mab-5 (Homeobox protein mab-5)
- myrf-2 (Myelin regulatory factor homolog 2, N-terminal)
- nhr-49 (NR LBD domain-containing protein;Nuclear hormone receptor family member nhr-49)
- R144.3 (C2H2-type domain-containing protein)
- rad-54.L2 (Helicase ARIP4;Helicase ATP-binding domain-containing protein)
- sup-37 (C2H2-type domain-containing protein)
- swsn-7 (ARID domain-containing protein;SWI/SNF chromatin remodeling complex subunit swsn-7)
- tlp-1 (Zinc finger protein tlp-1)

Identifier: WBbt:0006307
Parent terms: is a embryonic cell
